# UDP-N-acetylglucosamine 4-epimerase activity

Organism: Xenopus tropicalis
Source: Gene Ontology annotations
Aspect: molecular function
Evidence codes: IEA electronic annotation

Catalysis of the reaction: UDP-N-acetyl-D-glucosamine = UDP-N-acetyl-D-galactosamine.

Genes annotated directly (1):
- gale (UDP-galactose-4-epimerase): enables, IEA

Identifier: GO:0003974
Parent terms: is a racemase and epimerase activity, acting on carbohydrates and derivatives
